negative regulation of cellular response to insulin stimulus (GO:1900077)
Rattus norvegicus, miEAA, GO Annotations indirect mature

microRNAs (1):
- rno-miR-27a-5p
